Organism: Homo sapiens
Source: Biocyc, Enrichment Map gene sets

Genes (19):
- INPP4A (inositol polyphosphate-4-phosphatase type I A)
- INPP4B (inositol polyphosphate-4-phosphatase type II B)
- INPP5B (inositol polyphosphate-5-phosphatase B)
- INPP5D (inositol polyphosphate-5-phosphatase D)
- INPP5E (inositol polyphosphate-5-phosphatase E)
- INPP5F (inositol polyphosphate-5-phosphatase F)
- INPP5J (inositol polyphosphate-5-phosphatase J)
- INPP5K (inositol polyphosphate-5-phosphatase K)
- INPPL1 (inositol polyphosphate phosphatase like 1)
- MTMR14 (myotubularin related protein 14)
- MTMR3 (myotubularin related protein 3)
- OCRL (OCRL inositol polyphosphate-5-phosphatase)
- PIP4P1 (phosphatidylinositol-4,5-bisphosphate 4-phosphatase 1)
- PIP4P2 (phosphatidylinositol-4,5-bisphosphate 4-phosphatase 2)
- PTEN (phosphatase and tensin homolog)
- SACM1L (SAC1 like phosphatidylinositide phosphatase)
- SYNJ1 (synaptojanin 1)
- SYNJ2 (synaptojanin 2)
- TPTE2 (transmembrane phosphoinositide 3-phosphatase and tensin homolog 2)

Pathway: 3-phosphoinositide degradation
Identifier: PWY-6368
